Pathway: thyroid hormone metabolism II (via conjugation and or degradation)
Species: Homo sapiens
Database: Biocyc, Enrichment Map gene sets
Identifier: PWY-6261

Genes (6):
- DIO1 (iodothyronine deiodinase 1)
- DIO2 (iodothyronine deiodinase 2)
- SULT1A1 (sulfotransferase family 1A member 1)
- SULT1A2 (sulfotransferase family 1A member 2)
- UGT1A8 (UDP glucuronosyltransferase family 1 member A8)
- UGT2B11 (UDP glucuronosyltransferase family 2 member B11)
